Curated Gene Ontology annotations of one organism
Evidence codes: EXP inferred from experiment; IDA direct assay; IMP mutant phenotype; ISS sequence or structural similarity

host cell cytoplasm (cellular component, GO:0030430)
- 28K (Protein US2 homolog): located in, IDA PMID:39015575
- UL21 (Tegument protein UL21): located in, IDA PMID:36343628; located in, IDA PMID:30651360
- UL13 (Serine/threonine-protein kinase UL13): located in, IDA PMID:35891444; located in, IDA PMID:35584187

host cell endoplasmic reticulum (cellular component, GO:0044165)
- UL13: located in, EXP PMID:35584187

host cell membrane (cellular component, GO:0033644)
- PK (Serine/threonine-protein kinase US3 homolog): located in, IDA PMID:15215691

host cell nucleus (cellular component, GO:0042025)
- UL21: located in, IDA PMID:30651360; located in, EXP PMID:36343628
- UL13: located in, EXP PMID:35199383; located in, EXP PMID:35584187

viral tegument (cellular component, GO:0019033)
- UL21: located in, IDA PMID:30651360
- UL13: located in, ISS

protein serine kinase activity (molecular function, GO:0106310)
- UL13: enables, IDA PMID:35199383

protein serine/threonine kinase activity (molecular function, GO:0004674)
- PK: enables, IDA PMID:33167340; enables, IMP PMID:17499381

intracellular transport of virus (biological process, GO:0075733)
- PK: involved in, IDA PMID:34985995

symbiont-mediated suppression of host NF-kappaB cascade (biological process, GO:0085034)
- UL13: involved in, IDA PMID:35891444

symbiont-mediated suppression of host apoptosis (biological process, GO:0033668)
- PK: involved in, IMP PMID:17499381

symbiont-mediated suppression of host cGAS-STING signal transduction (biological process, GO:0141074)
- 28K: involved in, IDA PMID:39015575
- UL21: involved in, IDA PMID:36343628
- UL13: involved in, IDA PMID:35584187

symbiont-mediated suppression of host cytoplasmic pattern recognition receptor signaling pathway via inhibition of IRF3 activity (biological process, GO:0039548)
- PK: involved in, IDA PMID:34745071

symbiont-mediated suppression of host innate immune response (biological process, GO:0052170)
- UL13: involved in, IDA PMID:35891444; involved in, IDA PMID:35584187

viral DNA genome replication (biological process, GO:0039693)
- UL13: involved in, IMP PMID:35199383

Organism: Suid herpesvirus 1 (strain NIA-3)
